Organism: Homo sapiens
Source: Harmonizome dataset GO Biological Process Annotations 2025
Set type: biological process
Association: gene-biological process associations from curated gene annotations
Measurement: association by literature curation

Genes (26):
- BCL2L11 (BCL2 like 11)
- BRDT (bromodomain testis associated)
- BRME1 (break repair meiotic recombinase recruitment factor 1)
- BTBD18 (BTB domain containing 18)
- CCNA1 (cyclin A1)
- DDX4 (DEAD-box helicase 4)
- DNMT3L (DNA methyltransferase 3 like)
- FOXJ2 (forkhead box J2)
- FOXJ3 (forkhead box J3)
- HSF2BP (heat shock transcription factor 2 binding protein)
- ING3 (inhibitor of growth family member 3)
- MEI1 (meiotic double-stranded break formation protein 1)
- MEIKIN (meiotic kinetochore factor)
- MEIOB (meiosis specific with OB-fold)
- MEIOC (meiosis specific with coiled-coil domain)
- MOV10L1 (Mov10 like RNA helicase 1)
- MYBL1 (MYB proto-oncogene like 1)
- PTTG1 (PTTG1 regulator of sister chromatid separation, securin)
- PTTG2 (pituitary tumor-transforming 2)
- RPL10L (ribosomal protein L10 like)
- SLC25A31 (solute carrier family 25 member 31)
- SYCP3 (synaptonemal complex protein 3)
- TDRD9 (tudor domain containing 9)
- TRIM75 (tripartite motif containing 75)
- ZCWPW1 (zinc finger CW-type and PWWP domain containing 1)
- ZSCAN21 (zinc finger and SCAN domain containing 21)

Set: meiosis I
The first meiotic nuclear division in which homologous chromosomes are paired and segregated from each other, producing two haploid daughter nuclei. (Gene Ontology, GO_0007127)
Link: http://amigo.geneontology.org/amigo/term/GO:0007127
